box C/D snoRNP assembly
Gallus gallus, Gene Ontology annotations

The aggregation, arrangement and bonding together of proteins and a box C/D snoRNA to form a box C/D small nucleolar ribonucleoprotein (snoRNP) complex.

Identifier: GO:0000492
Synonyms: box C/D small nucleolar ribonucleoprotein complex assembly
Parent terms: is a small nucleolar ribonucleoprotein complex assembly
Aspect: biological process
Evidence codes: IBA biological aspect of ancestor; IEA electronic annotation

Genes annotated directly (5):
- NOPCHAP1 (NOP protein chaperone 1): involved in, IEA; IBA
- NUFIP1 (NUFIP1, FMR1 interacting protein 1): involved in, IBA; IEA
- PIH1D2 (PIH1 domain containing 2): involved in, IBA
- TAF9 (TATA-box binding protein associated factor 9): involved in, IEA
- ZNHIT6 (zinc finger HIT-type containing 6): involved in, IBA; IEA
